# MKX

Organism: Homo sapiens
Source: miEAA, miRTarBase mature

microRNAs (31):
hsa-miR-124-3p hsa-miR-141-5p hsa-miR-148b-3p hsa-miR-15a-5p hsa-miR-15b-5p hsa-miR-16-5p hsa-miR-195-5p hsa-miR-2681-5p hsa-miR-3163 hsa-miR-340-5p hsa-miR-3682-5p hsa-miR-424-5p hsa-miR-4422 hsa-miR-4668-3p hsa-miR-497-5p hsa-miR-545-3p hsa-miR-548aj-5p hsa-miR-548f-5p hsa-miR-548g-5p hsa-miR-548p hsa-miR-548x-5p hsa-miR-5586-5p hsa-miR-5681b hsa-miR-6715a-3p hsa-miR-6715b-3p
hsa-miR-6782-3p hsa-miR-6832-3p hsa-miR-6835-3p hsa-miR-6838-5p hsa-miR-9-3p hsa-miR-9-5p
